Organism: Homo sapiens
Source: Gene Ontology annotations
Aspect: biological process
Evidence codes: IBA biological aspect of ancestor; IDA direct assay; IEA electronic annotation

Genes annotated directly (5):
- PMS2 (PMS1 homolog 2, mismatch repair system component): involved in, IEA
- MSH2 (mutS homolog 2): involved in, IEA
- TGFB1 (transforming growth factor beta 1): acts upstream of or within, IDA PMID:14988498
- MLH1 (mutL homolog 1): involved in, IEA
- TNFSF13 (TNF superfamily member 13): acts upstream of or within, IDA PMID:14988498 | involved in, IBA; IEA

GO term: positive regulation of isotype switching to IgA isotypes
Any process that activates or increases the frequency, rate or extent of isotype switching to IgA isotypes.
Identifier: GO:0048298
Synonyms: positive regulation of class switch recombination to IgA isotypes; positive regulation of class switching to IgA isotypes; positive regulation of isotype switch recombination to IgA isotypes; up regulation of isotype switching to IgA isotypes; up-regulation of isotype switching to IgA isotypes; upregulation of isotype switching to IgA isotypes
Parent terms: is a positive regulation of isotype switching; is a regulation of isotype switching to IgA isotypes
Regulates: positively regulates isotype switching to IgA isotypes
